# CXXC4 (CXXC finger protein 4)

Organism: Homo sapiens
Source: ChEA3, ARCHS4 co-expression library
Content: the 300 genes whose expression follows the factor's most closely across public RNA-seq samples

Co-expressed genes (300):
PAK3, BEX1, TUBA1A, CSRNP3, STMN2, DPYSL2, SCG3, NREP, STMN1, MAP2, RUFY3, ZC2HC1A, ELAVL4, TTC3, FZD3, NOVA1, MLLT11, PAX6, MAP1B, MARCHF6, GSTA4, TMSB15A, PBX1, BEX2, SCG5,
NCAM1, DAAM1, CRMP1, KIAA0408, CPE, NBEA, TSPYL1, TCEAL7, SLC30A8, MAPK10, MSANTD3-TMEFF1, NOL4, SCN3A, RAB3C, SCG2, KIDINS220, ASXL3, WSB1, WNK3, BEX4, DACH1, XKR4, PGM2L1, ABI2, MAP6,
LRRC49, LSAMP, MYEF2, TUBB2B, SEZ6L, CELF4, GAP43, INA, FNBP1L, DPYSL5, TM4SF4, MAGED4B, NEUROD1, CHGB, CADM1, TTR, TRIM2, DZIP3, SOX11, TOX3, MAGI2, SYT14, PPP1R9A, BEX5, RIN2,
NKX2-2, ZFHX4, WDR1, RNFT2, CDH2, CXADR, ARX, REEP1, RUNX1T1, CNTN4, SYT4, ISL1, NPAS3, LIN7C, PCDH17, MORF4L1, CACNB2, ST8SIA2, TMEM14A, GCG, EPM2AIP1, FAXC, MORN4, ABAT, PCSK2,
TAGLN3, KIF21A, ELAVL2, ADGRL3, PTEN, JAKMIP2, SCGN, GET1, MGAT4C, SANBR, GDAP1, TMEM169, MOB1B, TNRC6B, MARCKS, PFN2, ARL3, FOXA2, CLASP2, GNG2, CCDC184, ICA1L, SRP9, AKAIN1, KCNJ6,
NDN, TMSB15B, PNMA2, DYNLT2B, CTNNA2, FXYD6, SZRD1, GNG3, SOX4, EFNA5, POU3F2, PLCXD3, PALS2, POU3F4, CD200, ZKSCAN1, CEP126, AUTS2, IFT81, TULP4, DNAJC12, PFN1, TMED4, SCOC, ERO1B,
HMGCLL1, RAB3B, STMN4, RTN1, LNPK, TBC1D24, FLII, STOX2, RER1, KLF2P2, FSD1L, GABRB3, RIMS2, RGS17, GPRASP3, MAP3K13, CBX5, FAM229B, TMEM196, SPAG16, MSN, SKOR2, SSBP2, ANXA11, ABCA5,
ZNF738, MTMR7, RAB5C, ZDHHC2, ILDR2, PNMA8A, PCDHA10, THAP5, ATAT1, SDF4, RALYL, KIF3A, PDS5B, EEF1D, BEX3, ISY1-RAB43, MAGED4, LRRC59, ADCYAP1, MYT1L, SLC16A9, NMNAT2, MAGED1, SCN3B, CBR4,
ANK2, PTPRD, NEXMIF, DCX, AKAP9, EIF4H, DNM2, NUDT3, SLC4A8, PKIA, KCNMB2, ETNK1, ATCAY, SP8, ZNF536, RPL12, PGAP1, GPM6A, ST18, MYH9, SEC61A1, TLN1, MAGEE1, SAR1B, NHSL1,
HSBP1, TMEM35A, CEP41, MARK1, RRAGD, LRCH2, ST8SIA1, TMEM178B, TIA1, GABARAPL2, RCN2, MRLN, MAPT, BAZ2B, BSCL2, IQGAP1, SSR4, ZDHHC5, U2AF2, ROBO2, CADPS, FAM120A, UCN3, PTPRN2, RUFY2,
TCEAL5, RBFOX2, RAB1B, GTF2IP1, TPM3, EIF4G1, GNG4, PHYHIPL, PTBP2, GANAB, SLC7A14, MOGS, SOX2, ST8SIA3, TCAF1, PIEZO1, ACVR2A, NALF1, PPP6R1, AMER3, P4HB, TCEAL2, SRSF12, SVOP, TUSC3,
DTD1, APH1A, NOVA2, GDAP1L1, XPR1, SPC25, NAA20, BBIP1, FOXP2, EPHB1, HNRNPL, UCHL1, CAMTA1, SEC11C, ZFP14, CRTAP, UPF1, ZNF292, ELF4, TPD52L2, DENND5B, RSPH14, ATL1, ID4, TRAPPC2
